Organism: Homo sapiens
Source: Enrichr library DepMap CRISPR GeneDependency CellLines 2023
Set type: genes whose CRISPR knockout reduces the fitness of a cancer cell line
Resource: https://depmap.org/

Genes (475):
ABHD11, ADAMTS1, ADPRS, ADSS2, AKIRIN1, ALKBH4, ANKRD39, ANKRD49, ANKRD54, ANKRD65, AP3S2, APEH, APEX2, APRT, ARF6, ARHGAP11A, ARID2, ARID4A, ARMC10, ASB6, ASF1A, ASF1B, ASPM, ATP1B3, ATP5IF1,
ATP5ME, ATP5MG, BAP1, BAZ1B, BIRC2, BIRC6, BLOC1S3, BLTP2, BRMS1, BTBD6, C17orf58, C17orf75, C19orf25, C1orf52, C1orf74, C1QBP, C3orf38, C8orf33, C9orf57, CAD, CARM1, CASTOR1, CCDC12, CCDC137, CCDC28B,
CCDC43, CCDC9, CCL26, CCL4, CD177, CDC25A, CDC42SE1, CDC50A, CDCA3, CDH2, CDK6, CENPF, CENPX, CEP131, CEP97, CHKA, CHP1, CHTOP, CIAO2A, CIP2A, CITED4, CKS2, CNIH4, CNOT2, COASY,
COG4, COIL, COL26A1, COMMD5, COQ2, COX6B1, COX6C, CSH2, CTDNEP1, CTXN1, CWC25, DDX19A, DHX30, DIAPH1, DLGAP5, DNAJA1, DNAJB12, DPM3, DROSHA, DSCC1, DUXA, EAF1, EEF1A1, EHMT2, ENDOV,
ENPP7, ENSA, EPS15L1, ESPN, EXOC8, EXT1, EXT2, FAAP100, FAAP20, FAAP24, FAM168A, FAM25A, FAR2, FBLIM1, FBXL6, FCGR1A, FEM1B, FERMT2, FLII, FOXL2, FOXM1, FUBP1, FZR1, GALK1, GAS1,
GCN1, GGT1, GIGYF1, GLI4, GLIS2, GMNN, GNB2, GON4L, GPATCH1, GPC2, GRAP, GSDMA, GSDMB, GZMH, H2AC25, H2AC7, H2AC8, H2BC18, H2BC26, H3C1, H3C7, H4C1, HAPLN2, HAPSTR1, HCFC1R1,
HEXIM1, HNRNPA0, HNRNPA1, HNRNPR, HOXC10, HSD11B1L, HSD17B12, HSF1, HUS1, IER3IP1, IGFLR1, IKBKG, IMPDH2, INHBE, INTS4, IREB2, ITGAV, JMJD6, JMJD8, JUNB, KCTD5, KHDC4, KIAA1143, KIF18B, KIF2C,
KPNA2, KPNA4, KRT8, KRTAP21-1, KRTAP4-9, KRTAP9-3, KRTCAP2, LARP6, LCE1F, LCE2C, LCE3A, LCN6, LCN8, LEMD2, LENG1, LGALS3BP, LGALS9B, LIG1, LLPH, LMNA, LMTK1, LRRC45, LSM14A, LST1, MANF,
MAP3K11, MAP3K7, MARCHF5, MATN1, MCIDAS, MECR, MEMO1, METTL17, METTL23, MICOS10, MICOS13, MIF4GD, MINDY2, MNT, MON1A, MRPL11, MRPL12, MRPL19, MRPL24, MRPL58, MRPS15, MRPS18B, MRPS28, MRPS30, MRPS31,
MRPS35, MRPS7, MTFP1, MTRF1L, MTRFR, MYL6, MZT2A, NAA30, NAA38, NAGPA, NASP, NBL1, NCOA4, NDE1, NDUFA13, NDUFA2, NDUFAF3, NDUFB1, NDUFS2, NDUFV1, NFATC2IP, NFKBIE, NFYA, NISCH, NME2,
NPM1, NR2C2AP, NSUN5, NUDT16L1, NUP42, NUP58, NUTM2A, ODF1, OR1E2, OR4K1, OR7G3, PARP1, PC, PDCD5, PDCL, PDCL3, PDS5A, PEF1, PI4KB, PIGH, PIGY, PLEC, PLEKHM1, PNKP, POC1A,
POLDIP3, POLE3, POLR3D, POM121, PPP1R3E, PPP4R1, PRAMEF18, PRCC, PRDM10, PRDX2, PRKACA, PRKRIP1, PROCA1, PRPF39, PRR7, PRRC2A, PSENEN, PSMD9, PSMG1, PSTK, PTAR1, PTMS, PTTG1, PVRIG, PYURF,
RAB11A, RABAC1, RAC3, RANBP1, RBM10, RBM4B, RBSN, RCC1L, RELA, REV3L, RFC1, RFK, RGP1, RGPD4, RHOA, RHOT1, RHPN1, RICTOR, RILP, RILPL1, RMI2, RNASEH2A, RNASEH2C, RNASEK, RNF11,
RNF123, RNF168, RNF181, RNF31, RPL13A, RPL15, RPL21, RPL23A, RPL35A, RPL36A, RPL6, RPL7L1, RPRD1B, RPS10, RPS2, RPSA, RRAD, RRN3, RRP36, RSAD1, RSPH9, RSRC2, RTRAF, S100A14, SAFB,
SAP130, SCARF1, SCG5, SCNM1, SCRN2, SCYL1, SDHAF1, SEC62, SELENOH, SEPSECS, SEPTIN9, SERF2, SERP1, SETD2, SETDB1, SFN, SGO2, SH3BP5L, SIGMAR1, SLC1A5, SLC25A10, SLC25A38, SLC33A1, SLC35B2, SMG1,
SMIM3, SMIM7, SMTN, SNAP29, SNRPD3, SOX10, SOX9, SPACDR, SPAG5, SPMIP6, SPRR1B, SPTSSA, SRRM2, SRSF4, SRSF5, STH, STN1, STX4, SUCO, SUMO2, TACC3, TAF1D, TAPT1, TARBP2, TBC1D10C,
TCERG1, TCFL5, TEFM, TFAP4, THOC6, TIAL1, TIGD5, TIMM8A, TLCD1, TLN1, TM7SF2, TMEM147, TMEM185B, TMEM230, TMEM276, TMEM39B, TMEM82, TMSB10, TOR2A, TRAF2, TRAPPC14, TRAPPC2L, TRIM46, TRIM9, TRIP13,
TRMT10C, TRMT61B, TRNAU1AP, TRNP1, TROAP, TSLIG3C, TWF2, TXNDC17, TXNL1, TXNRD1, TYRO3, UBAP2L, UBC, UBE2A, UBE2O, UBE2S, UBE3D, UBIAD1, UQCC4, UQCR11, UQCRQ, USF2, USP14, USP19, VAT1,
VCF2, VOPP1, VPS16, VPS4A, VPS52, VPS54, VTI1B, WAC, WDR36, WDR70, WDR83OS, WDTC1, WHR1, XRCC1, XYLT2, YIPF3, YIPF5, YPEL1, YTHDF2, YWHAZ, ZC3H13, ZFP36L1, ZFX, ZNF236, ZNF593

Gene set: HCC1395
